Organism: Rattus norvegicus
Source: Alliance of Genome Resources disease annotations
Further genes annotated only to more specific terms: 1372
Evidence codes: IAGP association of genotype and phenotype; IDA direct assay; IEA electronic annotation; IEP expression pattern; IMP mutant phenotype

Associated genes (37):
- Itln1 (intelectin 1): marker via orthology, IEA based on ITLN1 (Hsa)
- Adk (adenosine kinase): implicated, IMP PMID:9435554
- Tspan8 (tetraspanin 8): marker via orthology, IEA based on TSPAN8 (Hsa)
- Nos1 (nitric oxide synthase 1): marker, IEP PMID:23172925
- Lum (lumican): marker via orthology, IEA based on LUM (Hsa)
- Phactr1 (phosphatase and actin regulator 1): implicated via orthology, IEA based on PHACTR1 (Hsa)
- Cat (catalase): marker, IEP PMID:23096233
- Gdf10 (growth differentiation factor 10): marker via orthology, IEA based on GDF10 (Hsa)
- Rbp4 (retinol binding protein 4): marker via orthology, IEA based on RBP4 (Hsa)
- Itgb3 (integrin subunit beta 3): implicated, IMP PMID:16793666
- Bdkrb2 (bradykinin receptor B2): implicated via orthology, IEA based on BDKRB2 (Hsa)
- Plcd1 (phospholipase C, delta 1): implicated, IAGP PMID:1358065
- Adra1a (adrenoceptor alpha 1A): implicated, IDA PMID:12433595
- Fdxr (ferredoxin reductase): marker via orthology, IEA based on FDXR (Hsa)
- Serpina5 (serpin family A member 5): marker via orthology, IEA based on SERPINA5 (Hsa)
- S100b (S100 calcium binding protein B): marker, IEP PMID:17944636
- Txn1 (thioredoxin 1): marker via orthology, IEA based on TXN (Hsa)
- F11r (F11 receptor): marker, IEP PMID:17420334
- Cnr1 (cannabinoid receptor 1): implicated, IMP PMID:19295473
- Crhr2 (corticotropin releasing hormone receptor 2): implicated, IDA PMID:11036160
- Mir143 (microRNA 143): marker via orthology, IEA based on MIR143 (Hsa)
- Xdh (xanthine dehydrogenase): marker, IEP PMID:9895379
- Tacr3 (tachykinin receptor 3): implicated, IMP PMID:18650316
- Cfd (complement factor D): marker via orthology, IEA based on CFD (Hsa)
- Ptafr (platelet-activating factor receptor): implicated, IMP PMID:3011900
- Ptger4 (prostaglandin E receptor 4): implicated, IDA PMID:15201706
- Tacr1 (tachykinin receptor 1): implicated, IMP PMID:18337316; IDA PMID:19261870
- Mthfr (methylenetetrahydrofolate reductase): implicated via orthology, IEA based on MTHFR (Hsa)
- Sult1a1 (sulfotransferase family 1A member 1): marker, IEP PMID:15942020
- Nnmt (nicotinamide N-methyltransferase): marker via orthology, IEA based on NNMT (Hsa)
- Tac1 (tachykinin, precursor 1): implicated, IMP PMID:18337316
- Pln (phospholamban): marker, IEP PMID:22252398
- Por (cytochrome p450 oxidoreductase): marker, IEP PMID:15942020
- Gstm1 (glutathione S-transferase mu 1): marker, IEP PMID:15942020
- Gpc3 (glypican 3): marker via orthology, IEA based on GPC3 (Hsa)
- Ptgis (prostaglandin I2 synthase): implicated via orthology, IEA based on PTGIS (Hsa)
- Mmp28 (matrix metallopeptidase 28): marker via orthology, IEA based on MMP28 (Hsa)

Disease: artery disease
A vascular disease that is located in an artery.
Identifier: DOID:0050828
Synonyms: arterial disease; arterial disorder
Parent terms: is a vascular disease
Child terms with annotated genes: arterial calcification of infancy (2); peripheral artery disease (12); retinal arterial tortuosity (1); hypertension (772); arteriosclerosis (602); renal artery disease (5); coronary artery disease (503); carotid artery disease (145); cerebral arterial disease (203); aortic disease (355); pulmonary artery disease (25); Hypotension (4); Arterial Occlusive Diseases (626)
